Organism: Homo sapiens
Source: Human Phenotype Ontology gene annotations

Genes with this phenotype in their diseases (9):
- GRM7 (glutamate metabotropic receptor 7): neurodevelopmental disorder with seizures, hypotonia, and brain imaging abnormalities (OMIM:618922, 1/1)
- NFU1 (NFU1 iron-sulfur cluster scaffold): hereditary spastic paraplegia 93 (OMIM:620938, 1/1)
- PSAP (prosaposin): Infantile Krabbe disease (ORPHA:206436, frequent)
- GALC (galactosylceramidase): Infantile Krabbe disease (ORPHA:206436, frequent)
- NDUFAF6 (NADH:ubiquinone oxidoreductase complex assembly factor 6): mitochondrial complex I deficiency, nuclear type 17 (OMIM:618239, 1/1)
- NGLY1 (N-glycanase 1): congenital disorder of deglycosylation 1 (OMIM:615273, 12/12)
- CYP27A1 (cytochrome P450 family 27 subfamily A member 1): Cerebrotendinous xanthomatosis (ORPHA:909, occasional)
- NAXE (NAD(P)HX epimerase): encephalopathy, progressive, early-onset, with brain edema and/or leukoencephalopathy, 1 (OMIM:617186, 1/1)
- IBA57 (iron-sulfur cluster assembly factor IBA57): multiple mitochondrial dysfunctions syndrome 3 (OMIM:615330, 1/1)

Phenotype: Elevated brain choline level by MRS
An increase in the level of choline-containing compounds in the brain identified by magnetic resonance spectroscopy (MRS).
Identifier: HP:0012706
Parent terms: is a Abnormal brain choline level by MRS
